Gene set: MP:0008267 abnormal hippocampus CA3 region morphology
Species: Mus musculus
Database: Enrichr library MGI Mammalian Phenotype 2017
Set type: genes associated with a phenotype

Genes (16):
- Gdi1 (GDP dissociation inhibitor 1)
- Ss18l1 (SS18, nBAF chromatin remodeling complex subunit like 1)
- Ncam1 (neural cell adhesion molecule 1)
- Gnptab (N-acetylglucosamine-1-phosphate transferase, alpha and beta subunits)
- Lmx1a (LIM homeobox transcription factor 1 alpha)
- Npc1 (NPC intracellular cholesterol transporter 1)
- Gria2 (glutamate receptor, ionotropic, AMPA2 (alpha 2))
- Snap25 (synaptosomal-associated protein 25)
- Nfib (nuclear factor I/B)
- Abcb1b (ATP-binding cassette, sub-family B member 1B)
- Man2b1 (mannosidase 2, alpha B1)
- Dcx (doublecortin)
- Agtr2 (angiotensin II receptor, type 2)
- Arx (aristaless related homeobox)
- C3 (complement component 3)
- Sox11 (SRY (sex determining region Y)-box 11)
